Organism: Homo sapiens
Source: Harmonizome dataset HMDB Metabolites of Enzymes
Set type: metabolite
Association: protein-metabolite associations by manual literature curation
Measurement: association by literature curation

Genes (34):
- APOA1 (apolipoprotein A1)
- APOA4 (apolipoprotein A4)
- APOA5 (apolipoprotein A5)
- APOB (apolipoprotein B)
- APOC3 (apolipoprotein C3)
- APOE (apolipoprotein E)
- CD36 (CD36 molecule (CD36 blood group))
- CEL (carboxyl ester lipase)
- CES1 (carboxylesterase 1)
- CETP (cholesteryl ester transfer protein)
- CPT1A (carnitine palmitoyltransferase 1A)
- CPT1B (carnitine palmitoyltransferase 1B)
- CPT2 (carnitine palmitoyltransferase 2)
- DGAT1 (diacylglycerol O-acyltransferase 1)
- DGAT2 (diacylglycerol O-acyltransferase 2)
- LIPA (lipase A, lysosomal acid type)
- LIPC (lipase C, hepatic type)
- LIPE (lipase E, hormone sensitive type)
- LIPF (lipase F, gastric type)
- LIPG (lipase G, endothelial type)
- LPL (lipoprotein lipase)
- MGLL (monoglyceride lipase)
- MOGAT1 (monoacylglycerol O-acyltransferase 1)
- MOGAT2 (monoacylglycerol O-acyltransferase 2)
- MOGAT3 (monoacylglycerol O-acyltransferase 3)
- MTTP (microsomal triglyceride transfer protein)
- P4HB (prolyl 4-hydroxylase subunit beta)
- PLB1 (phospholipase B1)
- PNLIP (pancreatic lipase)
- PNLIPRP1 (pancreatic lipase related protein 1)
- PNLIPRP2 (pancreatic lipase related protein 2 (gene/pseudogene))
- PNPLA3 (patatin like domain 3, 1-acylglycerol-3-phosphate O-acyltransferase)
- PNPLA4 (patatin like domain 4, phospholipase and triacylglycerol lipase)
- SLC27A1 (solute carrier family 27 member 1)

Gene list: TG(18:1(9Z)/18:3(9Z,12Z,15Z)/20:4(5Z,8Z,11Z,14Z))
Link: http://www.hmdb.ca/metabolites/HMDB50170
